keratinocyte differentiation
Homo sapiens, miEAA, miRPathDB GO Biological process mature

microRNAs (4):
hsa-miR-135a-5p, hsa-miR-335-5p, hsa-miR-144-5p, hsa-miR-624-3p
